Organism: Caenorhabditis elegans
Source: WormEnrichr library GO Biological Process AutoRIF
Set type: genes linked to the term through PubMed papers that mention both

Genes (41):
- sod-5 (Superoxide dismutase)
- him-8 (C2H2-type domain-containing protein)
- elt-3 (Transcription factor elt-3)
- gpx-6 (Glutathione peroxidase)
- mrp-1 (ABC-type glutathione-S-conjugate transporter)
- gst-7 (putative glutathione S-transferase 7)
- ced-9 (Apoptosis regulator ced-9)
- clk-1 (NADPH-dependent 3-demethoxyubiquinone 3-hydroxylase, mitochondrial)
- eat-2 (Neuronal acetylcholine receptor subunit eat-2)
- skn-1 (BZIP domain-containing protein;Protein skinhead-1)
- dpy-7 (Cuticle collagen dpy-7)
- avr-14 (Ig-like domain-containing protein;Neurotransmitter-gated ion-channel ligand-binding domain-containing protein)
- daf-16 (Forkhead box protein O)
- ctl-3 (Catalase)
- mev-1 (Succinate dehydrogenase cytochrome b560 subunit, mitochondrial)
- daf-2 (Insulin-like receptor subunit beta;Protein kinase domain-containing protein;receptor protein-tyrosine kinase)
- mtl-2 (Metallothionein-2)
- sod-3 (Superoxide dismutase)
- cep-1 (Transcription factor cep-1)
- hsp-16.2 (Heat shock protein hsp-16.2;SHSP domain-containing protein)
- pccb-1 (Propionyl-CoA carboxylase beta chain, mitochondrial)
- trxr-1 (Thioredoxin reductase 1;thioredoxin-disulfide reductase)
- got-2.1 (Aspartate aminotransferase)
- lpr-5 (Lipocalin domain-containing protein)
- ced-3 (Cell death protein 3 subunit p17)
- gcs-1 (Glutamate--cysteine ligase)
- trx-3 (protein-disulfide reductase)
- ctl-1 (Catalase-2)
- let-60 (Ras protein let-60)
- txl-1 (Thioredoxin-like protein)
- pcs-1 (Glutathione gamma-glutamylcysteinyltransferase)
- gpx-8 (pseudo)
- trx-4 (Thioredoxin)
- age-1 (Phosphatidylinositol 3-kinase age-1)
- daf-15 (Raptor N-terminal CASPase-like domain-containing protein)
- pcca-1 (Propionyl-CoA carboxylase alpha chain, mitochondrial)
- brap-2 (BRCA1-associated protein homolog 2)
- pmk-1 (Mitogen-activated protein kinase pmk-1)
- mtl-1 (Metallothionein-1)
- egl-1 (Programmed cell death activator egl-1)
- gst-4 (Glutathione S-transferase 4)

Set: glutathione metabolic process (GO:0006749)
